# Short-chain dehydrogenase/reductase SDR

Organism: Homo sapiens
Source: Harmonizome dataset InterPro Predicted Protein Domain Annotations
Set type: protein domain
Association: protein-protein domain associations by sequence similarity to domain signatures
Measurement: association by computational motif search

Genes (52):
- DHRS3 (dehydrogenase/reductase 3)
- WWOX (WW domain containing oxidoreductase)
- SDR16C5 (short chain dehydrogenase/reductase family 16C member 5)
- HSD17B1 (hydroxysteroid 17-beta dehydrogenase 1)
- RDH16 (retinol dehydrogenase 16)
- RDH11 (retinol dehydrogenase 11)
- RDH10 (retinol dehydrogenase 10)
- HPGD (15-hydroxyprostaglandin dehydrogenase)
- HSD11B1L (hydroxysteroid 11-beta dehydrogenase 1 like)
- HSD17B13 (hydroxysteroid 17-beta dehydrogenase 13)
- HSD17B12 (hydroxysteroid 17-beta dehydrogenase 12)
- DHRS1 (dehydrogenase/reductase 1)
- HSD11B2 (hydroxysteroid 11-beta dehydrogenase 2)
- HSDL1 (hydroxysteroid dehydrogenase like 1)
- HSD17B7 (hydroxysteroid 17-beta dehydrogenase 7)
- DHRSX (dehydrogenase/reductase X-linked)
- DHRS13 (dehydrogenase/reductase 13)
- CBR1 (carbonyl reductase 1)
- HSD17B11 (hydroxysteroid 17-beta dehydrogenase 11)
- QDPR (quinoid dihydropteridine reductase)
- KDSR (3-ketodihydrosphingosine reductase)
- HSD17B3 (hydroxysteroid 17-beta dehydrogenase 3)
- SPR (sepiapterin reductase)
- HSD17B6 (hydroxysteroid 17-beta dehydrogenase 6)
- CBR4 (carbonyl reductase 4)
- DHRS4 (dehydrogenase/reductase 4)
- DHRS7 (dehydrogenase/reductase 7)
- HSD17B10 (hydroxysteroid 17-beta dehydrogenase 10)
- DECR2 (2,4-dienoyl-CoA reductase 2)
- RDH5 (retinol dehydrogenase 5)
- SDR9C7 (short chain dehydrogenase/reductase family 9C member 7)
- DHRS11 (dehydrogenase/reductase 11)
- DHRS2 (dehydrogenase/reductase 2)
- RDH14 (retinol dehydrogenase 14)
- HSD17B4 (hydroxysteroid 17-beta dehydrogenase 4)
- CBR3 (carbonyl reductase 3)
- HSD17B8 (hydroxysteroid 17-beta dehydrogenase 8)
- HSD11B1 (hydroxysteroid 11-beta dehydrogenase 1)
- DCXR (dicarbonyl and L-xylulose reductase)
- HSDL2 (hydroxysteroid dehydrogenase like 2)
- DHRS12 (dehydrogenase/reductase 12)
- HSD17B2 (hydroxysteroid 17-beta dehydrogenase 2)
- FASN (fatty acid synthase)
- RDH8 (retinol dehydrogenase 8)
- DHRS7C (dehydrogenase/reductase 7C)
- DHRS9 (dehydrogenase/reductase 9)
- HSD17B14 (hydroxysteroid 17-beta dehydrogenase 14)
- DHRS7B (dehydrogenase/reductase 7B)
- RDH13 (retinol dehydrogenase 13)
- BDH2 (3-hydroxybutyrate dehydrogenase 2)
- RDH12 (retinol dehydrogenase 12)
- BDH1 (3-hydroxybutyrate dehydrogenase 1)

Link: https://www.ebi.ac.uk/interpro/entry/IPR002198
